Organism: Mus musculus
Source: Gene Ontology annotations
Aspect: biological process
Evidence codes: IBA biological aspect of ancestor; IDA direct assay; IEA electronic annotation; ISO sequence orthology; ISS sequence or structural similarity

Genes annotated directly (15):
- B3gat1 (beta-1,3-glucuronyltransferase 1): involved in, IBA
- B3gat2 (beta-1,3-glucuronyltransferase 2): involved in, IBA
- B3gat3 (beta-1,3-glucuronyltransferase 3): involved in, IBA
- Casd1 (CAS1 domain containing 1): involved in, ISS; IEA; ISO
- Cs (citrate synthase): involved in, ISS; IBA; ISO
- Csl (citrate synthase like): involved in, ISO
- Galm (galactose mutarotase): acts upstream of or within, ISO | involved in, IEA
- Glb1 (galactosidase, beta 1): involved in, IEA; ISO
- Gusb (glucuronidase, beta): acts upstream of or within, IDA PMID:4841576 | involved in, IEA
- Neu3 (neuraminidase 3): acts upstream of or within, ISO PMID:12730204
- Pgghg (protein glucosylgalactosylhydroxylysine glucosidase): involved in, IEA; IBA; ISO
- Rpe (ribulose-5-phosphate-3-epimerase): involved in, IEA; ISS; IBA
- Shpk (sedoheptulokinase): involved in, IDA PMID:18775706; IDA PMID:19413330; IDA PMID:22682222; IEA; 1 more
- Siae (sialic acid acetylesterase): involved in, IBA; IEA; ISO
- Tkfc (triokinase, FMN cyclase): involved in, IEA; ISO

Genes annotated directly: involved in, IEA; IBA (5):
Amy1, Amy2a1, Amy2a5, Pgm1, Pgm5

Genes annotated directly: involved in, IEA (123):
Chil5, Hexb, Gykl1, Spata20, Hyal2, Manba, Gck, Phkb, Adpgk, Hk3, Gpd1, Gbe1, B4galt1, B4galt5, Gnpda1, Idnk, Man2b1, Gltd3, B4galt2, Parg, Sis, Man2a2, Lancl1, Mpi, Hyal6,
Chil6, Hyal4, Galk2, Chst5, Chst2, Chst7, Fbp1, Agl, Fut1, Gbgt1, Chid1, Phka2, Edem2, Man1c1, Ganc, Glb1l3, Chst4, Spam1, Ggta1, Chst1, Fuca1, Hyal1, Man1b1, Glb1l2, Fggy,
Man2c1, Pgm3, Kl, Pygm, Idua, Gm1110, B4galt7, Lancl2, Slc3a1, Chst3, Gpd1l, Gaa, Fbp2, Ovgp1, Man1a, Chit1, Man1a2, Gba2, Man2a1, H6pd, Edem3, Gla, Glt6d1, Glb1l, Lancl3,
B4galt3, Gk5, Renbp, Edem1, Fuca2, Hk2, St6gal2, Slc3a2, Chi3l1, Fut2, Ctbs, Klb, Glt6d2, Lctl, Naga, Mgam, Xylb, B4galt6, Treh, Gk2, Abo, Taldo1, Pygb, Chil3, Pgm2l1,
Pgls, Chil4, Hexd, Chia1, Hk1, Man2b2, Myorg, Mogs, B4galt4, Hkdc1, Lct, Ganab, A3galt2, Hexa, Gk, Pgm2, Pygl, Fut2b, Hyal3, Gnpda2, Hyal5, Ydjc, Phka1

Further genes annotated to more specific terms (262):
Gapdhrt, Parp1, Gm10768, Il6st, Ero1a, Ca5a, Pik3ca, Akr1b1, Wipi1, St3gal2, Gclc, B3galt2, Npy1r, St8sia6, Mdh2, Hspa12a, Gabarapl1, Chst15, Slc25a13, Crtc2, Fabp5, Gyg1, G6pd2, Angptl3, Atg12,
Rb1cc1, Pgk2, Fbn2, D2hgdh, Onecut1, Chst8, Slc25a10, Pfkp, G6pdx, Tnf, Eno2, Has1, Sirt1, Enpp1, Chst11, Pfkfb1, Coq2, Pgd, Slc2a8, B3galnt1, Mttp, G6pc2, Otog, Lrp5, Oas1f,
Kat2a, Foxk2, Pgam1, G6pc3, Nhlrc1, Atg3, Ppp1r3a, St6galnac6, Pfkfb2, Clstn3, Gpd2, Ucp2, Gsk3b, Col6a1, Myc, Yap1, Ppara, Dysf, Ugp2, Oas1e, Kcnq1, Fcsk, Pcx, Atp1a2, Gsto2,
Gapdhrt2, Rbks, St8sia4, Npc1, Oas1h, Lep, Ptges3, St6galnac5, Brat1, Acadm, Pklr, Gnmt, St8sia5, Pfkm, Pdx1, Foxk1, Akr1a1, Sirt6, Tpi1, Bpgm, Cartpt, Fuom, Epm2a, Stk40, Chst12,
Gdf2, Akt1, Aldoc, Coq3, Ppp1r3c, Atp1a3, Slc39a14, Wipi2, Atg2b, Prkag2, Gpr87, Mdh1, Usf1, Pmm2, Cd101, Selenon, Pkm, Dcxr, Slc25a11, Neu2, Uxs1, Nans, Atg2a, Neu1, Mpdu1,
Khk, Galnt3, Fut9, Gsto1, Lipa, Pfkfb3, Chst10, Has3, Prkaa1, Galk1, Inppl1, Oma1, Serp1, Nr1d1, Tfap2b, Phkg1, Dhdh, Pomk, Gnptab, Pck2, Pgk1, Galt, Chst9, Bcl2l13, Ndst1,
Pgp, Ppargc1a, Adipoq, Cbr2, Glyctk, St8sia3, Lepr, Sds, Comt, Sord, B3galt1, Kbtbd2, Nudt5, Snord33, Scp2, Adcy10, Gpi1, Cpt1a, Fabp1, Snord32a, Ep300, Has2, Slc37a4, Ext2, Oas1a,
Blvra, Gapdh, St6galnac1, Oas1d, Bola3, Oas1c, Akt2, Myof, St3gal4, Chst14, Fut4, Got1, Gdpgp1, Wdr45, St8sia2, Eno3, Rgn, Pgf, Gnptg, Wdr45b, Apod, Eno1, Gale, Pik3r1, Adrb1,
Pfkl, Aldh1a1, Aldob, Slc23a2, Cry1, Ppp1ca, Mapk14, Aldoart2, Mgat1, Neu4, Foxo1, Per2, St6galnac3, Eno4, Fbn1, Ext1, Lalba, Pcdh12, Otogl, Fkrp, Pmm1, Ins2, Gm2a, Aldoa, G6pc1,
Bad, Kcnj11, Pgam2, Gapdhs, Ran, Snord34, Rpia, Pfkfb4, St6galnac4, Mir423, Atf3, Pofut1, Aldh1a7, Hsd17b14, Errfi1, Xpo4, Snord35a, St8sia1, Nisch, Tcf7l2, Fpgt, Rbp4, Wdtc1, Fam3a, Hectd4,
Atf4, Mfsd8, Phkg2, Gys2, Chst13, Gys1, Pck1, Gulo, Stbd1, Gpt2, Mgat2, Rasl2-9

GO term: carbohydrate metabolic process
The chemical reactions and pathways involving carbohydrates, any of a group of organic compounds based of the general formula Cx(H2O)y.
Identifier: GO:0005975
Synonyms: carbohydrate metabolism
Parent terms: is a primary metabolic process
Child terms with annotated genes: polysaccharide metabolic process (64); monosaccharide metabolic process (194); hexitol metabolic process (3); glycerol metabolic process (16); oligosaccharide metabolic process (44); carbohydrate biosynthetic process (113); carbohydrate catabolic process (120); pentitol metabolic process (2); D-gluconate metabolic process (1); carbohydrate phosphorylation (14); tartrate metabolic process (1)
